# thin skin

Organism: Mus musculus (genes given as human orthologs)
Source: Harmonizome dataset MPO Gene-Phenotype Associations
Set type: phenotype
Association: gene-phenotype associations from phenotyping studies of knockout mice
Measurement: association by various assays depending on phenotype

Reduction in thickness of the skin, generally associated with a loss of suppleness and elasticity of the skin. (Human Phenotype Ontology, HP_0000963)

Genes (33):
ADAMTS2, ALX4, ARRDC3, B4GALT1, CRH, DCN, EDA, EDARADD, ELOVL4, ERCC1, FGF10, FGF23, FGFR2, FOXN1, GFRA1, GFRA2, GNRH1, HR, KRT71, LEF1, MIR205, MORF4L1, MPV17, ORAI1, PDX1,
PPARD, RAD23B, SCG5, SFN, SLC9A1, SPINK1, STAG1, TWIST2

Link: http://www.informatics.jax.org/searches/Phat.cgi?id=MP:0001199
